microRNA set: retinal cone cell development (GO:0046549)
Species: Mus musculus
Database: miEAA, GO Annotations indirect mature

microRNAs (37):
mmu-miR-1187, mmu-miR-1198-5p, mmu-miR-129-5p, mmu-miR-136-5p, mmu-miR-145a-5p, mmu-miR-15a-5p, mmu-miR-181a-5p, mmu-miR-185-5p, mmu-miR-1897-5p, mmu-miR-190a-5p, mmu-miR-1950, mmu-miR-199a-5p, mmu-miR-214-3p, mmu-miR-297a-5p, mmu-miR-297b-5p, mmu-miR-297c-5p, mmu-miR-3074-5p, mmu-miR-337-3p, mmu-miR-344b-3p, mmu-miR-3473a, mmu-miR-34b-5p, mmu-miR-362-5p, mmu-miR-465a-5p, mmu-miR-465b-5p, mmu-miR-465c-5p,
mmu-miR-466a-5p, mmu-miR-466d-5p, mmu-miR-466e-5p, mmu-miR-466i-5p, mmu-miR-466k, mmu-miR-466l-5p, mmu-miR-466p-5p, mmu-miR-511-3p, mmu-miR-5124a, mmu-miR-541-5p, mmu-miR-712-5p, mmu-miR-882
